phosphoglycerate kinase 1 deficiency
Homo sapiens, Alliance of Genome Resources disease annotations

A glucose metabolism disease characterized by impaired ability to break down glucose resulting in the variable presentation of hemolytic anemia, myopathy, and neurologic anomalies that has material basis in hemizygous or homozygous mutation in the PGK1 gene on chromosome Xq21.1.

Identifier: DOID:0111933
Synonyms: glycogenosis due to phosphoglycerate kinase 1 deficiency; glycogen storage disease due to phosphoglycerate kinase 1 deficiency; GSD due to phosphoglycerate kinase 1 deficiency; PGK1 deficiency; PGK deficiency; phosphoglycerate kinase 1 deficiency with levo-dopa-responsive parkinsonism
Parent terms: is a X-linked recessive disease; is a glucose metabolism disease
Evidence codes: IAGP association of genotype and phenotype

Associated genes (1):
- PGK1 (phosphoglycerate kinase 1): implicated, IAGP
